# FOXD4L4 (forkhead box D4 like 4)

Organism: Homo sapiens
Source: ChEA3, ARCHS4 co-expression library
Content: the 300 genes whose expression follows the factor's most closely across public RNA-seq samples

Co-expressed genes (300):
FOXD4L1 IGHV1OR21-1 FAM197Y4 FOXD4L5 FAM197Y3 TEX36 FAM197Y9 SMN1 RAP1GDS1 CMSS1 CLUHP3 IGHV1OR15-9 DNASE1L2 EIF2B2 CTDSP1 FGF11 TMC3 ZNF644 FZR1 MSLNL WFIKKN1 EXOSC4 MAP3K12 COA5 FAM197Y7
IGKV1OR2-118 FAM197Y6 SLFNL1 TIGD5 RNF225 FAM197Y8 MTCO3P2 OR6L2P DMPK ACP4 RBMY2AP KRT8P29 FAM197Y2 ASB4 RABL6 A3GALT2 OR5BN1P TEN1-CDK3 ART4 L3MBTL2 RAB26 CYLC2 CACTIN SMN2 TBC1D27P
P2RY11 KAZALD1 ZNF831 LRFN4 MFSD12 TMEM184A NPY4R2 PRR19 TRIM41 SSMEM1 WDR20 TPTE2P2 GGCX MCCD1 SPSB2 ZNF446 RBMY2CP RBMY2DP TJAP1 EME2 ZNF276 B9D2 SCAND2P ST3GAL2 EFCAB12
LENEP MKRN9P E4F1 MUSK CIMAP1A ADAM29 JMJD8 TMEM120B MCRIP2 PLEKHG2 HAGHL HCAR1 SLC9A7P1 RECQL4 RBMY2BP RNASE10 CSNK1D PGBD4 PLCXD1 BRICD5 ITPKC PRR25 TMC5 SLC30A2 C5AR2
TUBGCP5 GCH1 ZNF619 ZNF490 GPR179 EIF5AL1 RTEL1-TNFRSF6B USP17L11 FOXD4L3 FRG2MP PPP1R13L ANKEF1 WNK4 POLM ZNF135 CIMAP1B CLCNKA TXNP7 CCDC197 UBE2Q2P2 REXO1L2P RDH13 OR7D2 TEX2 HSD17B1P1
BEST2 DRC12 ITGB1BP2 ZNF646 NQO2 ARHGAP11B MED9 GPR32P1 CEACAM16 TANGO6 SNF8 VWA7 MC1R RAB11FIP3 HMGA1P2 XKR9 GSTO2 TFAP2A AP5Z1 SFI1 LRRC24 PRSS53 USP17L9P SEMA4A TONSL
SAR1AP3 SPATA19 NPY4R OR4A8 TAS1R3 ZNF554 ANTKMT CCDC154 ZNF114 SPRED3 ZNF7 SPIRE2 ACSM2B HEXIM1 ICOSLG TTLL10 LTBR PPP1R26P1 FAM90A13 FUT1 ELOCP33 FTLP10 SPATA21 KLC4 TMPRSS9
RGS6 CDT1 MPI RPS3AP4 SIRT5 MSH4 SLC50A1 SLC29A4P2 GUSBP8 ACKR1 CD300LG BMPR1AP1 ZNF500 HIF1AN RSL24D1P11 CBFA2T2 FAM227A KLF2P4 BEST1 MZF1 ZNF629 ZNF324 ZNF445 HEMK1 SLC33A2
TRIM66 MAPKAPK2 FER C1QTNF8 PAQR4 CICP16 DUX4L19 MC5R TERF2 CCDC125 MTO1 DPY19L2P2 MORN1 ACSF3 CCDC57 DNAH17 SDC4P SETD7 SPDYE14 SCTR MTCO3P28 ARHGAP42P4 BCAR1P1 PRR27 ZC3H12A
ZNF221 FAM90A15 RASEF SLC25A44 SLC27A1 C2CD3 TTF1 DUX4L7 CCZ1B PURB TMED3 SAFB STOML1 SPATA31E2P DCHS2 TSLIG3C AICDA LRCH3 HAP1 AMH METTL21A MOSPD2 PCSK5 CA5A RNF224
KCNAB3 OR56A5 NDUFS7 GTF2H2 CCL16 EBPL DDX27 OR5AO1P GPR151 KRTAP9-1 TCF3P1 TSSK5P ZNF846 UFSP1 FSCN2 CIAO3 WASH6P DMBT1L1 YEATS2 TBC1D3B SMG1P7 CEP19 SLC35G6 EPB41L4A OR8S21P
SPHK2 OR51C4P UBE2FP1 MSH5 RRP7A ELOA3P GIPC3 ZNF724 PXMP4 TLCD1 MUC12 EIF4A2 TFDP2 RPL21P135 MNT MBD3 LRWD1 MYO19 FUT8 CARD14 SPATA6 KIAA1328 PTOV1 CYP4F11 PCSK7
